Organism: Danio rerio
Source: ZFIN single-gene phenotypes, by affected structure or process
Aspect: biological process

Genes whose perturbation gives this phenotype (4):
- imo: (increased duration) imo<t30312/t30312> ZDB-PUB-110602-17; (arrested) imo<t30312/t30312> ZDB-PUB-110602-17
- sycp2 (synaptonemal complex protein 2): (increased duration) sycp2<t31556/t31556> ZDB-PUB-110602-17; (arrested) sycp2<t31556/t31556> ZDB-PUB-110602-17
- sycp1 (synaptonemal complex protein 1): (increased duration) sycp1<t32228/t32228> ZDB-PUB-110602-17; (arrested) sycp1<t32228/t32228> ZDB-PUB-110602-17
- mlh1 (mutL homolog 1, colon cancer, nonpolyposis type 2 (E. coli)): (disrupted) mlh1<hu1919/hu1919> (AB/TL) ZDB-PUB-070210-16

Phenotype: male meiosis I
A cell cycle process comprising the steps by which a cell progresses through male meiosis I, the first meiotic division in the male germline.
Identifier: GO:0007141
Synonyms: male meiosis I nuclear division
Parent terms: is a meiosis I; is a male meiotic nuclear division
